# very long-chain fatty acid biosynthetic process (GO:0042761)

Organism: Caenorhabditis elegans
Source: WormEnrichr library Coexpression Predicted GO Biological Process 2018
Set type: genes predicted for the term from their co-expression with genes already linked to it

Genes (199):
ctsa-1.1 pmt-1 cyp-35A2 vha-4 tnt-2 bckd-1B acl-7 fshr-1 apy-1 men-1 gcp-2.1 ZC434.9 atad-3 gba-4 ltah-1.2 tdo-2 asp-1 R09F10.1 bas-1 grd-5 pfn-2 cpr-6 F56F10.1 vha-16 dpy-13
aman-3 mlc-1 cnnm-2 pcp-4 R07E3.1 ndus-8 K12H4.7 spp-5 acox-1.5 sptl-1 gsnl-1 AC3.5 nuo-5 bli-3 cpr-8 fat-6 nduf-6 gta-1 tmem-135 asb-2 kynu-1 acs-1 elo-5 kat-1 act-5
slc-36.2 acox-1.2 tpi-1 srdh-1 etfa-1 strt-10 lon-1 zipt-13 aagr-1 fat-4 gly-5 dpy-18 unc-27 srf-3 nstp-2 F35C8.5 dpy-8 got-1.2 mrp-3 spl-1 gpd-2 acdh-1 dhcr-24 ldp-1 bcat-1
drd-1 T02G5.7 pgp-3 gale-1 elo-1 rhr-1 folt-2 nekl-3 cept-1 abce-1 aat-4 Y16B4A.2 vha-20 dpy-5 vha-6 vha-12 abt-4 rpl-6 cyc-1 haao-1 Y7A5A.1 T16G12.1 cpr-5 copg-1 dpy-4
eelo-2 zip-3 nhx-8 zipt-2.1 mrps-15 hpd-1 asp-2 aagr-2 F09E5.3 mans-2 lipl-5 ctsa-3.1 pcp-1 phb-1 pcp-3 Y41D4A.4 W03D8.8 pcp-2 col-128 ech-7 csq-1 lon-3 ets-4 nduf-9 cbl-1
C18B2.5 C45E5.1 ahcy-1 sqt-1 nkb-3 ctsa-1.2 pgm-1 sec-23 Y47G6A.19 haf-9 elo-3 hyl-2 wars-1 T25B9.9 oatr-1 smp-2 sdha-1 pmt-2 lon-8 C01B10.3 ech-5 F32H5.1 sqt-2 mdh-1 catp-7
rps-8 C31H5.6 mppa-1 elo-6 erm-1 asp-3 nspg-6 haf-4 dhs-28 daf-22 nhx-2 C26B9.5 lys-1 hpo-8 gas-1 gba-1 cpr-4 inx-16 tufm-1 C14H10.3 elo-2 adt-2 R102.4 amt-4 cpz-2
aqp-7 let-754 rol-6 acox-1.4 fce-1 pept-1 B0303.11 ctsa-2 alp-1 abhd-3.2 dpyd-1 Y32F6A.4 aat-6 hphd-1 asg-2 rpsa-1 mxl-3 lev-11 aqp-1 nas-37 dpm-1 trak-1 C38H2.2 asp-5
